Candesartan cilexetil
Homo sapiens, DSigDB

Evidence: ChEMBL activity

Targets (2):
- CYP3A4 (cytochrome P450 family 3 subfamily A member 4): Potency 12589.3 nM
- KAT2A (lysine acetyltransferase 2A): Potency 19952.6 nM
